Gene set: Hospital acquired pneumonia
Species: Homo sapiens
Database: Enrichr library DisGeNET
Set type: genes associated with a disease
Resource: https://www.disgenet.org

Genes (11):
- ACACA (acetyl-CoA carboxylase alpha)
- BAG1 (BAG cochaperone 1)
- BCL2A1 (BCL2 related protein A1)
- CYP1A1 (cytochrome P450 family 1 subfamily A member 1)
- IL23A (interleukin 23 subunit alpha)
- RARB (retinoic acid receptor beta)
- RTN3 (reticulon 3)
- SAFB (scaffold attachment factor B)
- SFTPA2 (surfactant protein A2)
- SLC9A6 (solute carrier family 9 member A6)
- TNF (tumor necrosis factor)
